# DNA-directed RNA polymerase II, core complex (GO:0005665)

Organism: Drosophila melanogaster
Source: FlyEnrichr library GO Cellular Component 2018
Set type: genes annotated to a Gene Ontology cellular component

Genes (13):
Polr2E, Polr2K, Polr2B, Polr2G, Polr2I, Polr2H, Polr2A, Polr2D, Polr2C, Polr2F, Polr2L, Polr2J, uri
